Gene list: mhc class i protein binding
Species: Homo sapiens
Database: Harmonizome dataset GO Molecular Function Annotations
Description: Interacting selectively and non-covalently with major histocompatibility complex class I molecules; a set of molecules displayed on cell surfaces that are responsible for lymphocyte recognition and antigen presentation. (Gene Ontology, GO_0042288)
Link: http://amigo.geneontology.org/amigo/term/GO:0042288
Set type: molecular function
Association: gene-molecular function associations from curated gene annotations
Measurement: association by literature curation

Genes (12):
TUBB, TAPBP, HLA-E, TUBB4B, CD8B, TAP1, DERL1, ATP5F1B, BCAP31, ATP5F1A, CD8A, LILRB1
